Organism: Homo sapiens
Source: Alliance of Genome Resources disease annotations
Evidence codes: IAGP association of genotype and phenotype

Associated genes (1):
- IMPA1 (inositol monophosphatase 1): implicated, IAGP

Disease: autosomal recessive intellectual developmental disorder 59
An autosomal recessive intellectual developmental disorder that has material basis in homozygous mutation in the IMPA1 gene on chromosome 8q21.
Identifier: DOID:0081221
Synonyms: IMPA1-RELATED CONDITION; INTELLECTUAL DISABILITY, AUTOSOMAL RECESSIVE 59; mental retardation, autosomal recessive 59; MRT59
Parent terms: is a autosomal recessive intellectual developmental disorder
